Disease: D,L-2-hydroxyglutaric aciduria
Species: Homo sapiens
Database: Orphanet rare diseases and associated genes
Description: A rare inborn error of metabolism characterized by severe neonatal epileptic encephalopathy, episodes of apnea and respiratory distress, severe global developmental delay or absent psychomotor development, severe muscular hypotonia or absent voluntary movements, feeding difficulties and failure to thrive, absence of visual contact, abnormal brain morphology (including cerebral atrophy, ventriculomegaly and hypoplasia or dysplasia of the corpus callosum), mild dysmorphic features (frontal bossing, hypertelorism, downslanting palpebral fissures, flat nasal bridge), elevated CSF and plasma lactate and urinary Krebs cycle metabolites.
Identifier: ORPHA:356978
Parent terms: is a 2-hydroxyglutaric aciduria

Associated genes (1):
- SLC25A1 (solute carrier family 25 member 1): disease-causing germline mutation(s), PMID:23561848 PMID:23393310
